Organism: Homo sapiens
Source: Harmonizome dataset DisGeNET Gene-Disease Associations
Set type: disease
Association: gene-disease associations curated from genetic association studies
Measurement: genetic association by data aggregation from genome-wide association and other genetic association studies

Genes (18):
- DNAJB1 (DnaJ heat shock protein family (Hsp40) member B1)
- TSPO (translocator protein)
- HSPA4 (heat shock protein family A (Hsp70) member 4)
- NTPCR (nucleoside-triphosphatase, cancer-related)
- IL21 (interleukin 21)
- PLP1 (proteolipid protein 1)
- MRAP (melanocortin 2 receptor accessory protein)
- IL15 (interleukin 15)
- DSTN (destrin, actin depolymerizing factor)
- IL6 (interleukin 6)
- IL22 (interleukin 22)
- ARX (aristaless related homeobox)
- IL18 (interleukin 18)
- GSN (gelsolin)
- CST1 (cystatin SN)
- ITPA (inosine triphosphatase)
- MT-CO1 (mitochondrially encoded cytochrome c oxidase I)
- CHRM3 (cholinergic receptor muscarinic 3)

Gene set: Brain Cyst
Link: https://www.disgenet.org/browser/0/1/0/C0221760
